Organism: Mus musculus
Source: UniBind robust binding sites (part 3 of 3)
Method: ChIP-seq peaks with a well-placed motif match, within 1000 bases of a transcription start site; from most of the collection's experiments

Genes with a site, most supported first, continued:
Mir1897, Sox2ot, ENSMUSG00000105101, Gm38509, ENSMUSG00000085655, Qrfpr, Trpc3, Gm12376, Il21, Gm43822, Fgf2, Afg2a, Nudt6, ENSMUSG00000087457, Hspa4l, Mfsd8, Abhd18, Gm2011, Larp1b, Pgrmc2, 2400006E01Rik, Gm38274, Gm38357, 4930577N17Rik, ENSMUSG00000077420,
Gm5103, Naa15, Gm37968, Gm37229, Cog6, ENSMUSG00000105444, Rfxap, Spart, Tm4sf4, Siah2, 4930593A02Rik, ENSMUSG00000036381, Sucnr1, Gm37719, Gm22433, Plch1, Slc33a1, Gm26850, Gm20657, ENSMUSG00000103513, Tiparp, 4931440P22Rik, Gm37037, Ccnl1, Gm6555,
Rsrc1, Schip1, Gm17214, B3galnt1, Gm37193, Gm37256, Rapgef2, Gm26984, Tdo2, Asic5, Fgg, Gm37726, Mir466k, ENSMUSG00000089077, Gm27811, Snord73a, Lrba, Gm23850, Dclk2, Prcc, Hdgf, ENSMUSG00000103792, Gm3764, Gm42814, Arhgef2,
ENSMUSG00000093390, Scamp3, Mtx1, Efna3, Cks1b, Shc1, Pmvk, Adar, Gm55835, Hax1, Gm19710, Nup210l, Crtc2, S100a16, Gm24593, S100a3, Sprr2d, Gm37501, Gm37245, S100a10, Riiad1, Psmd4, Pip5k1a, Tars2, Aph1a,
Ca14, H2ac19, ENSMUSG00000106587, H4c14, Gm38227, Gm43534, Txnip, Rbm8a, 6330549D23Rik, Pde4dip, Notch2, Hmgcs2, Hsd3b5, Hsd3b2, ENSMUSG00000082185, Gm12427, Tent5c, ENSMUSG00000053957, Trim45, Gm43467, Gm42939, Mab21l3, Gm33866, Nr1h5, Csde1,
Ampd1, Gm43063, ENSMUSG00000065789, ENSMUSG00000084508, Gm43387, Rsbn1, Gm42658, St7l, Capza1, ENSMUSG00000000562, Gm53046, Cimap3, ENSMUSG00000106093, Gm38244, ENSMUSG00000050179, Prok1, Gm43233, ENSMUSG00000105872, Gstm1, Gm12499, Gstm4, Ampd2, Gnat2, Cyb561d1, Atxn7l2,
ENSMUSG00000088185, Gm43435, Prpf38b, Gm19147, Lrrc39, Sass6, Trmt13, Slc72a1, ENSMUSG00000106125, Gm43191, Gm18384, Gm10652, Gm9353, F3, Gm43823, Gm42777, Abcd3, Abca4, ENSMUSG00000057359, Mir760, ENSMUSG00000105057, Fnbp1l, Myoz2, Synpo2, Gm22713,
ENSMUSG00000105784, Snora24, ENSMUSG00000104960, Gm43322, Pla2g12a, Etnppl, ENSMUSG00000088522, ENSMUSG00000105558, ENSMUSG00000104859, ENSMUSG00000106268, Papss1, Gm23196, Npnt, Ppa2, Gm43254, Gm23011, ENSMUSG00000106069, Gm30484, Gm43192, Gm43558, ENSMUSG00000104530, ENSMUSG00000097031, Tacr3, Slc9b2, Cisd2,
Ube2d3, 4930539J05Rik, Manba, Nfkb1, ENSMUSG00000104710, Gm9408, Dnajb14, Gm15460, Mttp, Adh1, Gm9415, Gbp2, ENSMUSG00000097183, ENSMUSG00000105146, Spata1, Gng5, ENSMUSG00000048652, ENSMUSG00000105529, Prkacb, Gm23131, Adgrl2, Ifi44l, Ak5, ENSMUSG00000090163, ENSMUSG00000104964,
St6galnac3, Slc44a5, Tnni3k, Lrriq3, Fpgt, Gm37482, 9330178D15Rik, Srsf11, Lrrc40, Gm43362, Gm43655, Gm23941, Tmem68, Tgs1, 2210414B05Rik, Plag1, Chchd7, Fam110b, ENSMUSG00000085295, ENSMUSG00000096388, Ca8, Gm37386, Rab2a, ENSMUSG00000086233, Asph,
ENSMUSG00000092724, Ndufaf6, Gm11847, Gm11844, Mmp16, Cpne3, Atp6v0d2, Nkain3, Gm25977, Coq3, Gm11903, Epha7, ENSMUSG00000087049, Bach2os, Gm11933, Mdn1, ENSMUSG00000081592, Ankrd6, Rragd, Pm20d2, Rngtt, Gm11934, Gm25623, Rigi, Gm12391,
Dnaja1, Mir207, B4galt1, Mir3094, Gm25637, Gm23090, Gm12406, Sigmar1, Galt, Il11ra1, Spata31g1, Gm12503, Rnf38, Zcchc7, ENSMUSG00000094842, Stra6l, ENSMUSG00000087383, Erp44, Invs, Msantd3, ENSMUSG00000080850, Baat, Rnf20, ENSMUSG00000083153, Gm24943,
ENSMUSG00000084380, Or13d1, Nipsnap3b, 4930522O17Rik, Tmem245, Ptpn3, ENSMUSG00000085654, Mir3095, Ugcg, Susd1, Inip, Slc46a2, Mup6, Mup22, Mup16, ENSMUSG00000083304, Mup19, Mup-ps16, Mup3, ENSMUSG00000085404, Slc31a2, Rnf183, ENSMUSG00000086139, Gm24117, Zfp618,
Orm1, Orm2, Tmem268, Tnfsf15, 8030451A03Rik, Tnc, Brinp1, Gm11251, ENSMUSG00000092829, Nfib, ENSMUSG00000086293, Frem1, Saxo1, ENSMUSG00000085108, Haus6, Dennd4c, Mllt3, Gm12631, Hacd4, Ifna15, ENSMUSG00000054351, Mir31, Gm49890, ENSMUSG00000087659, Tusc1,
Junos, ENSMUSG00000085835, ENSMUSG00000084939, Fggy, Hook1, 9530080O11Rik, Cyp2j11, Cyp2j8, Dock7, ENSMUSG00000070891, ENSMUSG00000092763, Alg6, Ror1, ENSMUSG00000086385, Mir101a, Ak4, Dynlt5, BB031773, Slc35d1, Gm25877, C8b, Plpp3, Usp24, Pcsk9, Ttc22,
Pars2, Mroh7, ENSMUSG00000087195, 4933424M12Rik, Magoh, Scp2, Mir6397, ENSMUSG00000083957, Coa7, Gm22345, Orc1, Prpf38a, Zfyve9, Osbpl9, Elavl4, Cyp4a14, Cyp4a31, ENSMUSG00000082043, Mob3c, Dmbx1, Faah, Tmem69, Akr1a1, ENSMUSG00000095676, Slc6a9,
Kdm4a, Hyi, Elovl1, ENSMUSG00000080857, 2610528J11Rik, Or13p10, Or10ak16, Gm12898, Cldn19, ENSMUSG00000085203, Cited4, Nfyc, Smap2, Trit1, Gm12900, Akirin1, Gm37667, ENSMUSG00000084757, Inpp5b, 1700125G02Rik, Meaf6, Gm12932, Stk40, Mnmip1, Thrap3,
Map7d1, AU040320, Ncdn, Gm12937, Sfpq, Dlgap3, Csmd2, Phc2, Azin2, Tmem54, Yars1, S100pbp, Bsdc1, Marcksl1, Hdac1, Iqcc, Kpna6, Nkain1, ENSMUSG00000087451, LOC108168713, Gm42321, Ptpru, Gm13215, ENSMUSG00000083757, Snora73a,
Snhg3, Wasf2, Wdtc1, Mir7227, Rps6ka1, Hmgn2, ENSMUSG00000098693, Gm13131, Slc30a2, Stmn1, ENSMUSG00000092812, Tmem50a, ENSMUSG00000087270, ENSMUSG00000085002, Ifnlr1, Srsf10, ENSMUSG00000059291, Asap3, Zbtb40, Hp1bp3, ENSMUSG00000078519, Camk2n1, Pla2g2c, ENSMUSG00000083238, Arhgef10l,
Rcc2, Padi3, Arhgef19, Fam131c, Spen, Ddi2, Ctrc, ENSMUSG00000085922, Gm13059, Tmem51, Tmem51os1, Gm13052, Prdm2, Pramel13, Gm13224, ENSMUSG00000094417, Gm13140, ENSMUSG00000082779, ENSMUSG00000094849, Gm15951, ENSMUSG00000096440, Zfp933, Mthfr, Clcn6, Mir7022,
Fbxo6, Ciroz, Pgd, Lzic, Nmnat1, Pik3cd, Gm16188, Gm13065, Gm13064, ENSMUSG00000064798, ENSMUSG00000106221, ENSMUSG00000082140, ENSMUSG00000085097, Errfi1, Park7, Per3, Dnajc11, Klhl21, Gm9768, Rpl22, Gm833, Gm13173, Dffb, Cep104, Lrrc47,
Trp73os, Ttc34, Pex10, Ski, Gm16024, Tmem278, Aurkaip1, Gm16008, Gm25982, Gm37090, ENSMUSG00000106658, ENSMUSG00000106588, ENSMUSG00000065044, Krit1, Ankib1, Akap9, Cyp51, ENSMUSG00000083921, Gm43112, Gm22897, ENSMUSG00000106272, Cdk14, Abcb4, Crot, ENSMUSG00000099209,
ENSMUSG00000080875, Sema3a, ENSMUSG00000105300, Cd36, Gm43680, ENSMUSG00000105036, Reln, ENSMUSG00000065660, Gm43110, Orc5, 6030443J06Rik, Rpl17-ps5, Gm42948, Srpk2, ENSMUSG00000086697, Gm55896, Cdk5, Slc4a2, ENSMUSG00000089475, Prkag2, Gm29784, Gm43611, Insig1, Gm26608, Cnpy1,
9530036O11Rik, Gm43161, ENSMUSG00000106558, Tyms, Gm4961, Hadha, Hadhb, Mir1960, Otof, Tmem214, Agbl5, ENSMUSG00000107201, Preb, Mpv17, Eif2b4, Snx17, Ccdc121, Rbks, Babam2, Ppp1cb, Depdc5, Ywhah, Gm43850, Fam53a, ENSMUSG00000097271,
Slbp, ENSMUSG00000106834, Tmem129, Tacc3, Tnip2, Gm43377, Tbc1d14, Slc2a9, Prom1, ENSMUSG00000072962, ENSMUSG00000105136, Gm43507, Gm43503, Mir218-1, ENSMUSG00000083477, Dhx15, 9230114K14Rik, Anapc4, ENSMUSG00000105054, ENSMUSG00000106538, Stim2, Gm42483, Pgcka1, Gm43837, Gm42565,
ENSMUSG00000093029, Fam114a1, Mir574, Gm43289, Ube2k, Gm42725, Gm42729, Gm42728, Chrna9, Gm26725, ENSMUSG00000084108, ENSMUSG00000080601, Gm21905, Gm43842, ENSMUSG00000093129, Kctd8, Gabrb1, ENSMUSG00000105489, Commd8, Atp10d, ENSMUSG00000093644, Nfxl1, Cnga1, Tec, Ociad2,
ENSMUSG00000107272, Dcun1d4, Rasl11b, Cracd, ENSMUSG00000103529, Arl9, ENSMUSG00000085858, Spink2, Gm43532, Ugt2b34, Ugt2b1, Ugt2b5, ENSMUSG00000105240, Gm43370, Sult1b1, Sult1d1, Gc, Npffr2, Btc, G3bp2, Gm15710, Art3, ENSMUSG00000060183, Gm2673, Stbd1,
Bmp2k, Gm9484, Prdm8, ENSMUSG00000045238, Cfap299, Gm35394, Vamp9, Hnrnpd, Hnrnpdl, Gpat3, ENSMUSG00000087611, Wdfy3, ENSMUSG00000106492, Arhgap24, 4930429D17Rik, Gm42620, Gm25721, Gm43856, Gbp10, Gbp11, Lrrc8b, Lrrc8d, Gm43817, Gm32736, Gm32921,
Tgfbr3, Gm26692, ENSMUSG00000105421, Gfi1, Gm43593, Rpl5, Atp5me, ENSMUSG00000118523, Slc26a1, Pgam5, Pus1, Ttc28, Tfip11, Myo18b, Grk3, Crybb3, ENSMUSG00000104576, ENSMUSG00000106191, ENSMUSG00000085713, Gm43335, Alkbh2, Acacb, ENSMUSG00000086302, Oasl1, Gm13822,
ENSMUSG00000086054, Hnf1aos2, Acads, Srsf9, ENSMUSG00000096243, Gm43637, Taok3, Gm3786, Wsb2, Fbxo21, ENSMUSG00000088085, ENSMUSG00000082365, Gm43274, 1700021F13Rik, ENSMUSG00000064617, Slc8b1, Oas2, Oas1e, Trafd1, Gm42917, Gm42020, Tmem116, Erp29, Gm42866, Ppp1cc,
Pptc7, Fam216a, Gpn3, Gm43359, AI480526, 4932422M17Rik, Setd1b, Gm43409, Mlxip, Gm15747, Diablo, Gm49027, Clip1, Gm43797, Zcchc8, Kntc1, Rsrc2, Hcar2, Ogfod2, ENSMUSG00000085433, Pitpnm2os2, Sbno1, ENSMUSG00000099144, ENSMUSG00000088650, 1700048F04Rik,
ENSMUSG00000094875, Gm42871, Rimbp2, Stx2, Ran, Chchd2, Chchd2l2, Asl, Tpst1, Rabgef1, Sbds, Gm42897, Gm42589, Gm7902, Gtf2ird1, Gm42882, Limk1, Eln, ENSMUSG00000107318, Bud23, Dnajc30, Bcl7b, Nsun5, Ccl24, Gm16061,
Tmem120a, ENSMUSG00000085026, ENSMUSG00000095502, Gm42533, Upk3b, Lrwd1, Alkbh4, Fis1, Plod3, Znhit1, Vgf, Gm31160, Muc3a, Epo, Gnb2, Mepce, Azgp1, Zkscan1, Cops6, ENSMUSG00000084469, Nxpe5, ENSMUSG00000106127, Gpr146, Zfand2a, ENSMUSG00000085540,
Gm43037, ENSMUSG00000104978, Tnrc18, Actb, Spdye4b, Rbak, Gm42504, Gm42502, Usp42, ENSMUSG00000093856, Gm15708, Smurf1, Gm43626, ENSMUSG00000106473, Cdk8, Gm34333, Rpl21, Rasl11a, Pomp, Gm42791, 5930430L01Rik, Hmgb1, Gm43150, ENSMUSG00000106674, Gm43450,
Fry, Gm42556, ENSMUSG00000095531, Gm43690, N4bp2l1, Gm43598, Gm42642, ENSMUSG00000106734, Ppp1r9a, Gm44250, Pon2, Pdk4, Sdhaf3, Gm26774, Coxfa4, Mdfic, Met, St7, ENSMUSG00000098567, ENSMUSG00000098767, Gm43533, ENSMUSG00000098570, ENSMUSG00000071568, Fam3c, Fezf1,
Rnf133, Ndufa5, Asb15, Tmem229a, Gm20756, Gm42474, Zfp800, Arf5, Prrt4, Impdh1, Gm26021, Atp6v1f, Gm24536, Gm13725, Cpa5, ENSMUSG00000098260, Gm13833, Gm43800, 2210408F21Rik, Mkln1, Mkln1os, Podxl, Lrguk, Cyren, Svopl,
Atp6v0a4, Fmc1, Hipk2, 1700025N23Rik, Parp12, 4930599N23Rik, Mrps33, Tmem178b, Trbv9, Gstk1, Gm44470, Or2f1b, Or2a52, Zfp282, Rarres2, Gimap8, Gimap6, Gimap7, Gm28053, Gm44402, Hnrnpa2b1, Cbx3, Skap2, Gm44077, Hoxa2,
Hoxaas2, ENSMUSG00000059159, Gm44028, ENSMUSG00000081872, ENSMUSG00000096147, Fkbp14, Mturn, Gm28402, Nod1, Inmt, Itprid1, Pde1c, Kbtbd2, ENSMUSG00000108080, ENSMUSG00000108260, Nt5c3, Vmn1r4, Lancl2, Fam13a, A530053G22Rik, Ccser1, ENSMUSG00000097924, ENSMUSG00000090939, Hpgds, Gm3549,
Ndnf, Gadd45a, E230016M11Rik, Igkv12-38, Igkv3-4, Cd8b1, Chmp3, ENSMUSG00000107406, Reep1, 0610030E20Rik, Gm45051, Rnf181, Sh2d6, Retsat, Elmod3, ENSMUSG00000072999, Eva1a, Gm15864, Pole4, ENSMUSG00000109556, Gm32591, Aup1, Htra2, Dqx1, Wbp1,
Rtkn, Mthfd2, B230319C09Rik, Gm21284, ENSMUSG00000099263, Paip2b, Gm33024, Gm44011, ENSMUSG00000040078, Tprkb, Nat8f1, C87436, ENSMUSG00000101655, Gm28719, Mxd1, Snrnp27, Gmcl1, Gm44036, Anxa4, Gm44093, Nfu1, Gfpt1, Gm44416, Gm44418, Gkn3,
Aplf, E230015B07Rik, Rab43, Gm44168, Sec61a1, Gm44430, ENSMUSG00000107432, Vmn1r52, Uroc1, ENSMUSG00000089781, ENSMUSG00000093052, Xpc, Lsm3, Gm45218, Gm45217, Slc6a6, Grip2, Nr2c2, Gm44249, ENSMUSG00000045095, ENSMUSG00000088595, Suclg2, Tmf1, ENSMUSG00000108185, Gm25852,
Rybp, Gm44107, ENSMUSG00000107989, ENSMUSG00000097834, Pdzrn3, Gm5315, Il5ra, ENSMUSG00000098674, Gm44101, Edem1, Ssu2, ENSMUSG00000083443, Setd5, Gt(ROSA)26Sor, Ogg1, Gm15492, Arpc4, Gm43928, Creld1, Tatdn2, Ghrl, Gm44033, Pparg, Tsen2, ENSMUSG00000098477,
H1f8, ENSMUSG00000082474, Washc2, 9530062K07Rik, Gm23527, Rassf4, Gm6227, Csgalnact2, Mir706, Atp6v1e1, Bcl2l13, Gm4651, Pex26, Slc6a13, Slc6a12, M6pr, Aicda, Gm5112, Clec4a1, C1ra, Lpcat3, Phb2, Ptpn6, Tpi1, Ing4,
Gm44597, Lpar5, Cd27, ENSMUSG00000101191, Ntf3, Kcna5, ENSMUSG00000102771, Gm45869, Parp11, Tspan9, Fkbp4, Gm10069, Clec2h, Clec2i, Gm26160, Olr1, Gabarapl1, ENSMUSG00000097675, Gm44182, Magohb, Gm44958, Gm44142, Gm5885, Gm17088, Bcl2l14,
Lrp6, Borcs5, Crebl2, Fam234b, Grin2b, Gm26653, ENSMUSG00000107850, H4c16, Gm43969, Wbp11, BC049715, Smco3, Pde6h, Aebp2, Gm44013, Slco1c1, Slco1a4, Slco1a1, Slco1a8, Gys2, Kcnj8, Abcc9, Cmas, St8sia1, ENSMUSG00000107839,
Gm44068, Sox5, Gm43910, Etfrf1, Lmntd1, Rassf8, ENSMUSG00000085658, Gm44086, Bmal2, Pthlh, ENSMUSG00000086019, Ergic2, 4732416N19Rik, Gm17216, Ipo8, 2610017A05Rik, Sinhcaf, Gm15779, Amn1, Resf1, Ndufa3, Leng1, Tsen34, Mboat7, ENSMUSG00000108712,
Dnaaf3, Ptprh, Tmem86b, Gm6855, Gm5320, Epn1, Gm36371, Zfp444, Zfp667, Zfp78, Zfp28, Zim1, ENSMUSG00000110076, ENSMUSG00000096314, Vmn1r84, Zfp606, Rps5, 1810019N24Rik, Zfp446, Slc27a5, Zbtb45, Chmp2a, Kat6b-ps2, Sult2a-ps2, Obox4-ps2,
Bicra, Zfp541, Dact3, 9330104G04Rik, Ppp5c, Igfl3, Pglyrp1, Irf2bp1, Six5, Snrpd2, Vasp, Ppp1r13l, Nkpd1, Apoc4, Apoc2l, Apoc1, Apoe, Bcl3, Zfp180, Zfp112, Zfp94, Plaur, Zfp428, Gm53033, Xrcc1,
Phldb3, Erfl, Mir7048, 4732471J01Rik, ENSMUSG00000108503, Dmac2, B9d2, Gm45226, Gm45227, Cyp2a5, Gm50480, Egln2, Snrpa, Actmap, Itpkc, Numbl, ENSMUSG00000084974, Gm44684, Gm24356, Fbl, ENSMUSG00000109015, Dyrk1b, Eid2b, Fbxo27, Sirt2,
Nfkbib, Gm10648, Rasgrp4, Fam98c, Psmd8, 2200002D01Rik, Zfp790, Zfp27, Mir7668, Zfp568, Gm44872, Syne4, ENSMUSG00000109049, ENSMUSG00000109467, Arhgap33, Kmt2b, Mir3569, Tmem147, Tmem147os, Gm44662, Lgi4, Hpn, Gm10640, ENSMUSG00000104113, Scgb1b1-ps,
Scgb2b5-ps, ENSMUSG00000099598, Gm5732, Gm12758, ENSMUSG00000086526, Lsm14a, ENSMUSG00000108732, ENSMUSG00000086631, Kctd15, Gm25922, Gm44836, Gm45094, ENSMUSG00000108333, ENSMUSG00000093153, Gm37452, Gm22203, Zfp619, Gm37302, Gm28807, AW146154, Gm20449, Gm6872, Zfp975, Zfp936, Cldnd2,
Zfp175, Ceacam18, Klk1b23-ps, Klk1b4, Gm7238, Napsa, Myh14, Ptov1, Gm15545, Prmt1, Irf3, Bcl2l12, Rpl13a, Gys1, Ruvbl2, Nucb1, Tulp2, Gm45478, Hsd17b14, Dbp, Grin2d, Abcc6, Kcnc1, Saal1, Saa4,
Ldha, Gm45737, Misfa, Mrgpra2b, Zdhhc13, Csrp3, Nav2, ENSMUSG00000108950, Fancf, Cyfip1, Nipa2, ENSMUSG00000087178, Gm44936, Gm22373, Gm18129, E030018B13Rik, Klf13, Gm32633, ENSMUSG00000108620, Fan1, Gm44794, Gm20684, Selenos, Gm45081, Cers3,
Adamts17, Gm45100, Ttc23, ENSMUSG00000097981, Pgpep1l, ENSMUSG00000108828, Gm44692, ENSMUSG00000110028, 4930402F11Rik, Gm29327, Gm44946, ENSMUSG00000109021, Gm7675, 1700011C11Rik, Mctp2, Chd2, Chaserr, ENSMUSG00000089391, Gm44962, Abhd2, Ticrr, Pex11a, Wdr93, Mesp2, Gm44974,
Ap3s2, ENSMUSG00000097699, Gm44950, Gm44951, Gm45206, Furin, Gm44851, Gm15880, Zscan2, Sec11a, 2900076A07Rik, Ramac, Gm45088, Gm16638, Gm44530, Arnt2, Zfand6, 2610206C17Rik, Or6aa1, Gm44751, ENSMUSG00000094780, Tmem135, Gm44995, Fzd4, Gm45064,
Gm45120, Gm44860, Gm45223, Ccdc89, Gm44676, ENSMUSG00000089259, Rsf1, Aamdc, Gm44975, Uvrag, Gm45185, Map6, Gm26705, Gm44914, ENSMUSG00000109559, Or2at4, ENSMUSG00000099137, Ucp2, Dnajb13, Relt, Stard10, Anapc15, Pgap2, Nup98, Rhog,
Or52k2, Or51d1, Or51h7, Or52j3, Or52e3, Or51i1, Or52f1-ps1, ENSMUSG00000052749, Trim30c, Trim30d, Or52p1, Or52b1, ENSMUSG00000109609, Apbb1, Hpx, Or6a2, ENSMUSG00000108844, Or5p62, Or10a3b, Snora3, Gm44864, Ipo7, 1600010M07Rik, ENSMUSG00000060777, Adm,
Irag1, Galnt18, ENSMUSG00000077902, Gm45588, ENSMUSG00000085945, Bmal1, ENSMUSG00000089467, Rras2, Cyp2r1, ENSMUSG00000030664, Rps15a, Arl6ip1, Smg1, 4930583K01Rik, Tmc5, Ccp110, Acsm1, Anks4b, Crym, Uqcrc2, Gm45112, Mettl9, ENSMUSG00000053358, Gm44740, Chp2,
Prkcb, Gm44746, Cacng3, Aqp8, Kdm8, Gm17136, 1700123J17Rik, Sbk1, Nfatc2ip, Sgf29, 2510046G10Rik, ENSMUSG00000108382, Aldoa, Tmem219, Mvp, Maz, ENSMUSG00000064429, Zfp768, Zfp764l1, Prr14, Srcap, Gm42715, Rnf40, Cfap119, Bcl7c,
Mir762, Hsd3b7, Gm45204, Stx1b, Zfp668, Zfp646, Gm21974, Vkorc1, Kat8, Prss8, Prss36, 4931431B13Rik, ENSMUSG00000084964, Tial1, ENSMUSG00000108626, Tacc2, Htra1, Acadsb, Ikzf5, ENSMUSG00000084630, Abraxas2, ENSMUSG00000110026, Gm28747, ENSMUSG00000050066, Gm45439,
9430038I01Rik, ENSMUSG00000109802, Gm45668, Echs1, Paox, Mtg1, Or6f2, Urah, Rnh1, Gm22019, Mir210, Snora52, Chid1, Ap2a2, Muc2, Krtap5-3, Th, Gm38065, Tnfrsf26, Nadsyn1, Dhcr7, Gm44930, Gm44775, Rps23rg1, Camsap3,
Pcp2, Trappc5, Gm45231, Fcer2a, Cd209e, Evi5l, Zfp958, ENSMUSG00000109055, ENSMUSG00000096219, Gm31135, ENSMUSG00000108941, Efnb2, Gm44761, ENSMUSG00000095279, Lig4, Gm44786, Gm32540, 3930402G23Rik, ENSMUSG00000109029, Rab20, ENSMUSG00000096957, Gm45420, ENSMUSG00000089234, ENSMUSG00000047935, ENSMUSG00000092656,
Atp11a, F7, F10, ENSMUSG00000091443, Coprs, Defb5, Gm35998, Gm10060, Defb2, Defb10, Ccdc70, Nek5, Slc25a15, 1810012K16Rik, Mir486, Mir3107, Golga7, Gm45412, Gm30692, Tcim, Ido2, Ido1, ENSMUSG00000088736, ENSMUSG00000110110, Lsm1,
Bag4, Gm45411, Rnf170, Hook3, Gm45692, ENSMUSG00000110222, ENSMUSG00000110351, Erlin2, Gm45266, Mak16, Gsr, Gm45269, Gm8254, Gm45349, Gm45301, 5430403N17Rik, Gm38414, Gm35520, Trmt9b, Msr1, Micu3, Mir7666, Slc7a2, ENSMUSG00000085445, Asah1,
Adam26a, Ufsp2, Cfap96, Snx25, Gm15634, Gm45253, Cenpu, Cdkn2aip, ENSMUSG00000064508, Gm24929, Gm45388, Gm45264, Clcn3, ENSMUSG00000045746, Sh3rf1, Gm45517, Gm45589, Msmo1, ENSMUSG00000110157, Smim31, Gm24677, Nat2, Gm22018, Zfp930, Gm10033,
Zfp869, Gm20422, Atp13a1, Pbx4, Borcs8, Rfxank, ENSMUSG00000079033, Tmem161a, Cope, Ddx49, Pgpep1, Slc5a5, Myo9b, Haus8, Use1, Nr2f6, Babam1, Ankle1, Abhd8, Mrpl34, Dda1, Colgalt1, Insl3, ENSMUSG00000083718, Gm18924,
Large1, Gm45820, Mcm5, ENSMUSG00000099012, Zfp827, Inpp4b, Rnf150, Elmod2, Gipc1, Samd1, Misp3, Mir1199, Rfx1, C330011M18Rik, Podnl1, Calr, ENSMUSG00000087685, Syce2, ENSMUSG00000092826, Rtbdn, Rnaseh2a, ENSMUSG00000118643, ENSMUSG00000089213, Zfp791, Mylk3,
Dnaja2, Neto2, Mir8109, Lonp2, Siah1a, ENSMUSG00000074178, Gm18602, ENSMUSG00000098086, Cyld, Gm45640, Gm45643, ENSMUSG00000110138, ENSMUSG00000110216, Gm24254, Irx6, Capns2, Ces1b, Ces1c, Gm45909, Ces1e, Nup93, Nlrc5, Cpne2, Arl2bp, Katnb1,
Kifc3, Gm31224, Usb1, Zfp319, Mmp15, Gm45702, Cnot1, 4930513N10Rik, ENSMUSG00000077938, Cklf, Cmtm2a, Gm45843, Rrad, Gm33023, Ces2c, ENSMUSG00000089748, Ces2e, Phaf1, Tradd, Fbxl8, Hsf4, Atp6v0d1, ENSMUSG00000104168, Gm38384, Agrp,
Tsnaxip1, Ranbp10, Pskh1, Psmb10, Nfatc3, Sntb2, Cog8, Nip7, Nob1, ENSMUSG00000109868, Zfhx3, Mtss2, Il34, ENSMUSG00000085068, Gm53030, Ddx19b, Zfp1, Cfdp1, ENSMUSG00000110435, ENSMUSG00000089344, Maf, Gcsh, ENSMUSG00000085688, Cmip, Mir7078,
Cdh13, Taf1c, Meak7, Crispld2, Gm15684, Mir7687, Fbxo31, Map1lc3b, Zcchc14, Zfpm1, Trhr2, Aprt, Cbfa2t3, Gm45893, Spg7, Gm38092, ENSMUSG00000085030, Gm17827, Pgbd5, Gm45856, Gm45709, Map3k21, ENSMUSG00000074026, ENSMUSG00000110498, Tomm20,
ENSMUSG00000110492, Pard3, Nrp1, Mir1903, Gm22545, ENSMUSG00000077771, Gm10722, Gm11168, Gm10720, Gm17535, Gm10715, Mir101c, Gria4, Gm9662, Dcun1d5, Dync2h1, Pgr, Gm16833, ENSMUSG00000111061, Cep57, Fam76b, Gm47318, Bkgd, Taf1d, Gm24339,
ENSMUSG00000077506, Cep295, Deup1, Naalad2, Ubtfl1, Mbd3l2, Or1m1, Zfp26, Zfp846, Fbxl12, Ubl5, Mrpl4, Kri1, Ap1m2, Mir199a-1, Tmed1, AB124611, Ldlr, ENSMUSG00000097155, Spc24, Angptl8, Rab3d, Plppr2, Acp5, ENSMUSG00000109765,
Gm48478, ENSMUSG00000094627, Anln, Herpud2, Gm29642, Acad8, Thyn1, Gm48801, Spata19, Gm47717, ENSMUSG00000111468, Gm47481, Gm38346, Gm27166, Kirrel3, Dcps, Rpusd4, Sir2l1, Tmem218, Or8b40, Olfr908, Or8g28, Or8g30, Or8g36, Gramd1b,
Gm5055, Gm16096, ENSMUSG00000064791, Sorl1, Gm36435, Gm47931, Arhgef12, D630033O11Rik, Trim29, Cbl, Bcl9l, BC049987, Tmem25, Gm48702, ENSMUSG00000111082, Jaml, 4833428L15Rik, Cep164, Tagln, Apoc3, 4931429L15Rik, ENSMUSG00000110864, Gm8863, Cadm1, Gm11149,
Gm4042, Bco2, Rdx, Gm47986, Poglut3, Gm22304, Tnfaip8l3, Chrna3, Gm7395, Lingo1, Imp3, Sin3a, Man2c1, Man2c1os, Trcg1, Prmt2ip, Scamp5, Fam219b, ENSMUSG00000097445, Cyp1a2, Edc3, Mir6385, Nptn, Arih1, Gm5122,
ENSMUSG00000111147, 4933433G08Rik, Tle3, ENSMUSG00000074256, Anp32a, Gm7653, 2300009A05Rik, Gm16759, Gm6257, Smad6, 1700055C04Rik, Rpl4, Snapc5, ENSMUSG00000104953, ENSMUSG00000095892, Cilp, Clpx, Slc51b, Spg21, Ankdd1a, Plekho2, Trip4, Gm23248, Ciao2a, Dapk2,
Tpm1, Mir3109, Gm47233, Mindy2, Gm10642, Lipc, ENSMUSG00000104432, Gm25045, Rfx7, ENSMUSG00000104273, Gm37955, ENSMUSG00000098294, Gm38215, Gm22315, Mlip, Gm34654, Gm34829, Gm47829, Fbxo9, Cilk1, ENSMUSG00000065037, C920006O11Rik, Gsta4, Gsta2, Col12a1,
Senp6, ENSMUSG00000081273, Irak1bp1, Gm27216, Elovl4, Gm48830, Ibtk, Gm22830, Gm16202, Ube3d, Dop1a, Ripply2, Gm23176, Gm28231, Nt5e, Syncrip, ENSMUSG00000094179, ENSMUSG00000094263, Snhg5, Minar1, Rasgrf1, Adamts7, Plscr1, ENSMUSG00000101822, ENSMUSG00000099359,
ENSMUSG00000110827, Atr, 1700065D16Rik, Gk5, Tfdp2, Rasa2, C430002N11Rik, ENSMUSG00000085541, Gm37637, Pik3cb, Cep70, Gm38327, 1600029I14Rik, Armc8, Cldn18, Gm47757, Gm28267, ENSMUSG00000101287, Il20rb, Gm28586, Nck1, Stag1, Msl2, Gm29388, Slco2a1,
Inhca, Twf2, Alas1, Gm33564, Dusp7, Pcbp4, Gm28959, Iqcf4, Iqcf6, Rad54l2, Gm37612, Manf, ENSMUSG00000090207, Rassf1, Tusc2, Hyal2, Gm9917, Hyal1, Ifrd2, Gm16343, Gnat1, ENSMUSG00000102375, Sema3f, Dag1, Rhoa,
Tcta, Gpx1, Gm37401, Wdr6, Prkar2a, Fbxw21, Dhx30, ENSMUSG00000098956, Kif9, Klhl18, Setd2, Nradd, Ccdc12, Gm42470, Myl3, Prss43, Als2cl, Tmie, Gm10030, Ltf, ENSMUSG00000089082, Gm42523, ENSMUSG00000089718, Cmtm6, Osbpl10,
Gm27002, Stt3b, ENSMUSG00000095467, Gm48007, Gm16142, Gm48038, ENSMUSG00000094677, ENSMUSG00000111197, Xirp1, Slc25a38, Rpsa, Entpd3, Rpl14, Gm47069, ENSMUSG00000110863, Trak1, Lyzl4os, Nktr, Ackr2, 1700048O20Rik, Gm49343, Mir138-1, Gm47135, Gm47140, ENSMUSG00000111163,
Gm23323, Sacm1l, Gm47171, Ccr9, ENSMUSG00000091661, Fyco1, Ccr1, Ccr1l1, Flicr, Praf2, Otud5, Pqbp1, Timm17b, Porcn, Xk, Usp9x, Cask, ENSMUSG00000082838, Kdm6a, Gm5383, Cdk16, Lonrf3, Gm24809, Mir3110, Atp1b4,
Zdhhc9, Elf4, Mmgt1, ENSMUSG00000081896, F9, Slitrk2, Gm6812, Bcap31, Abcd1, Gm25226, Renbp, Or7r1, Mpp1, ENSMUSG00000082827, Gm5937, Gm6964, Samt3, Spin4, Zc4h2, Gm14809, Nlgn3, Nono, Ogt, Tsix, Gm45194,
Gm14915, Cenpi, Zmat1, Morf4l2, BC065397, Tex13a, Trap1a, Gm8061, Platr21, Rnf128, ENSMUSG00000084645, Ripply1, Prps1, ENSMUSG00000082890, Nxt2, Gm4995, Tmem164, Trpc5os, Lhfpl1, ENSMUSG00000081928, Hsd17b10, Iqsec2, Spin2c, Gm4997, Sat1,
Prdx4, Pdha1, Cdkl5, Gm15207, Gm16459, Mir3473a, Syap1, Ace2, ENSMUSG00000081931, Trappc2, Tlr7, Arhgap6, Asmt

Transcription factor: Bcl6 (B cell leukemia/lymphoma 6)
